GO term: histone H3-K14 acetyltransferase complex
Species: Xenopus laevis
Database: Gene Ontology annotations
Description: A protein complex that can catalyze the acetylation of lysine at position 14 in histone H3.
Identifier: GO:0036409
Synonyms: H3-K14 histone acetyltransferase complex; histone acetyltransferase complex (H3-K14 specific); histone H3 Lys 14 (H3K14) acetyltransferase complex; histone H3K14 acetyltransferase complex
Parent terms: is a H3 histone acetyltransferase complex; is a nuclear protein-containing complex
Aspect: cellular component
Evidence codes: IEA electronic annotation

Genes annotated directly (1):
- kat7.L (lysine acetyltransferase 7 L homeolog): part of, IEA
